GO term: mitochondrial mRNA catabolic process
Species: Danio rerio
Database: Gene Ontology annotations
Description: The chemical reactions and pathways resulting in the breakdown of mRNA transcribed from the mitochondrial genome and occurring in the mitochondrion.
Identifier: GO:0000958
Parent terms: is a mitochondrial RNA catabolic process; is a mRNA catabolic process
Child terms with annotated genes: mitochondrial mRNA surveillance (1)
Aspect: biological process
Evidence codes: ISS sequence or structural similarity

Genes annotated directly (1):
- supv3l1 (SUV3-like helicase): involved in, ISS
